Gene list: abnormality of the middle ear
Species: Homo sapiens
Database: Harmonizome dataset HPO Gene-Disease Associations
Description: An abnormality of the middle ear. (Human Phenotype Ontology, HP_0000370)
Link: http://compbio.charite.de/hpoweb/showterm?id=HP:0000370
Set type: phenotype
Association: gene-phenotype associations by mapping disease genes to disease phenotypes
Measurement: association by data aggregation

Genes (673):
A2ML1, AAAS, ABCA12, ABCA4, ABCC9, ABHD12, ABHD5, ACO2, ACOX1, ACP5, ACTB, ACTC1, ACTG1, ACTN2, ACVR1, ACY1, ADA2, ADAMTSL2, ADCY1, ADGRV1, ADK, AGA, AIFM1, AK2, ALG11,
ALMS1, ALOX12B, ALX3, AMER1, ANKH, ANKRD11, ANOS1, AP1S2, ARHGEF6, ARID1B, ARL2BP, ARL6, ARVCF, ASCL1, ATP1A2, ATP1A3, ATP6V0A4, ATP6V1B1, ATRX, B3GLCT, BAG3, BAZ1B, BCAP31, BCOR, BCR,
BCS1L, BEAN1, BEST1, BLNK, BMP4, BPNT2, BRAF, BSND, BTD, BTK, BTRC, C4A, CA4, CACNA1A, CALM1, CASK, CASQ2, CATSPER2, CCBE1, CCDC39, CCDC40, CCDC50, CD151, CD19, CD3D,
CD3E, CD79A, CD79B, CD81, CDH23, CDHR1, CDK5RAP2, CERKL, CFAP298, CFAP418, CFI, CHCHD10, CHD7, CHRNG, CHSY1, CIB2, CISD2, CLCNKA, CLCNKB, CLIP2, CLPP, CLRN1, CNGA1, CNGB1, COA5,
COCH, COL11A1, COL11A2, COL1A1, COL1A2, COL2A1, COL3A1, COL4A3, COL4A5, COL4A6, COL9A1, COL9A2, COL9A3, COMT, COQ2, COQ6, COX10, COX14, COX15, COX20, COX6B1, CR2, CRB1, CRKL, CRX,
CRYAB, CSPP1, CSRP3, CTLA4, CYBA, CYBB, CYP4F22, DCAF17, DCHS1, DCLRE1C, DDX11, DES, DHCR7, DHDDS, DHODH, DIABLO, DIAPH1, DIAPH3, DLX5, DMD, DMP1, DNAAF1, DNAAF11, DNAAF2, DNAAF3,
DNAAF5, DNAI1, DNAI2, DNAL1, DNASE1L3, DNMT1, DOCK8, DOLK, DRC1, DRC2, DSG2, DSPP, DUSP6, DUX4, EBP, ECE1, EDN1, EDN3, EDNRB, EFNB1, EFTUD2, ELN, EPG5, EPOR, ERCC2,
ERCC3, ERCC6, ERCC8, ERF, ESPN, ESRRB, EXT1, EYA1, EYA4, EYS, FAM161A, FAM20C, FASTKD2, FAT4, FBN1, FBXW4, FCGR3A, FEZF1, FGF10, FGF17, FGF3, FGF8, FGF9, FGFR1, FGFR2,
FGFR3, FHL2, FKBP14, FKTN, FLII, FLNA, FLNB, FLRT3, FMR1, FOXC1, FOXI1, FOXRED1, FRAS1, FREM2, FRG1, FSCN2, FTO, GABRD, GALE, GATA1, GATA2, GATA3, GATAD1, GCDH, GDF5,
GDF6, GDNF, GFER, GJA1, GJB1, GJB2, GJB3, GJB6, GJC2, GLA, GLI3, GLYCTK, GMPPA, GMPPB, GNPTAB, GP1BB, GPSM2, GRHL2, GRIP1, GSC, GSDME, GTF2I, GTF2IRD1, GUCA1B, GUCY2D,
HARS1, HARS2, HDAC4, HDAC8, HESX1, HGF, HIRA, HLA-B, HLA-DPB1, HOXA1, HOXA11, HOXA2, HS6ST1, HSD17B10, HSD17B4, HYAL1, HYDIN, ICOS, IDH3B, IDS, IDUA, IGBP1, IGF1, IGHM, IGLL1,
IL10, IL12RB2, IL17RD, IL23R, IL2RG, IL7R, ILDR1, IMPDH1, IMPG2, IRX5, JAGN1, JAK2, JUP, KAT6B, KCNA1, KCNAB2, KCNE1, KCNJ10, KCNQ1, KDM6A, KIF7, KISS1R, KIZ, KLHL7, KMT2D,
KRAS, L1CAM, LAMA4, LARS2, LBR, LDB3, LETM1, LHFPL5, LHX3, LIMK1, LIPN, LMX1B, LRAT, LRBA, LRP2, LRP4, LRP5, LRRC8A, MAK, MAN2B1, MAPK1, MARVELD2, MASP1, MBTPS2, MED12,
MEFV, MEOX1, MERTK, MFN2, MGAT2, MGP, MIR96, MITF, MOGS, MPL, MPZ, MS4A1, MT-CO1, MT-CO2, MT-CO3, MT-ND1, MT-ND4, MT-ND5, MT-ND6, MT-TE, MT-TF, MT-TH, MT-TK, MT-TL1, MT-TP,
MT-TQ, MT-TS1, MT-TS2, MT-TW, MVK, MYBPC3, MYD88, MYH14, MYH6, MYH7, MYH9, MYO15A, MYO1A, MYO6, MYO7A, MYPN, NAA10, NAGA, NBN, NCF1, NCF2, NCF4, NDP, NDUFA1, NDUFA10,
NDUFA11, NDUFA12, NDUFA2, NDUFA9, NDUFAF1, NDUFAF2, NDUFAF3, NDUFAF4, NDUFAF5, NDUFAF6, NDUFB3, NDUFB9, NDUFS1, NDUFS2, NDUFS3, NDUFS4, NDUFS6, NDUFS7, NDUFS8, NDUFV1, NDUFV2, NEK2, NELFA, NEU1, NEXN,
NF2, NFIX, NFKB2, NIPAL4, NIPBL, NLRP12, NLRP3, NOD2, NOG, NOTCH2, NR2E3, NR4A2, NRAS, NRL, NRTN, NSD1, NSD2, NSMF, NUBPL, OCRL, ODAD1, ODAD2, OFD1, OPA1, ORC1,
OTOA, OTOF, OTOGL, OTX2, PAX1, PAX2, PAX3, PCARE, PCDH15, PCNT, PCYT1A, PDE6A, PDE6B, PDE6G, PDGFB, PDK3, PDZD7, PEPD, PET100, PEX1, PEX10, PEX11B, PEX12, PEX13, PEX14,
PEX16, PEX19, PEX2, PEX26, PEX3, PEX5, PEX6, PEX7, PGM3, PHOX2B, PHYH, PIGL, PIGV, PIK3R1, PJVK, PLG, PLN, PMP22, PNP, PNPLA2, POLD1, POLG, POLR1C, POLR1D, POMK,
POR, PORCN, POU3F4, PRCD, PRDM16, PRDM5, PRKCD, PROK2, PROKR2, PROM1, PRPF3, PRPF31, PRPF4, PRPF6, PRPF8, PRPH2, PRPS1, PRRT2, PRRX1, PRTN3, PSEN1, PSEN2, PTCH1, PTDSS1, PTH1R,
PTPN11, PTPN22, PTPRC, PTPRQ, RAB23, RAB40AL, RAD21, RAF1, RAG1, RAG2, RAI1, RBM20, RBM8A, RBP3, RDH12, RDX, RECQL4, RET, RFC2, RGR, RHO, RIT1, RLBP1, RNASET2, ROBO3,
ROM1, ROR2, RP1, RP2, RP9, RPE65, RPGR, RPS6KA3, RUNX2, RYR2, SAG, SALL1, SALL4, SBF2, SC5D, SCN1A, SCN5A, SDHA, SDHD, SEM1, SEMA3A, SEMA3E, SEMA4A, SERAC1, SETBP1,
SF3B4, SGCD, SH2B3, SIX1, SIX5, SKI, SLC17A8, SLC19A2, SLC25A4, SLC26A4, SLC26A5, SLC29A3, SLC35C1, SLC4A11, SLC52A2, SLC52A3, SLC7A14, SLITRK6, SMC1A, SMC3, SMCHD1, SMPX, SNAI2, SNAP29, SNRNP200,
SOS1, SOST, SOX10, SOX2, SOX3, SPAG1, SPATA7, SPRY4, SPTLC1, SQSTM1, SRCAP, STAT3, STAT4, STRC, SUCLA2, SUMF1, SURF1, SYNE4, TACO1, TACR3, TAFAZZIN, TAP1, TAP2, TAPBP, TBC1D24,
TBL2, TBX1, TBX2, TBX22, TBX4, TCAP, TCF3, TCOF1, TCTN3, TECTA, TET2, TFAP2A, TGM1, THPO, THRB, TIMM8A, TLR4, TMC1, TMPO, TMPRSS3, TNFRSF11A, TNFRSF13B, TNFRSF13C, TNFRSF1A, TNFSF12,
TNNC1, TNNI3, TNNT2, TNXB, TOPORS, TP63, TPK1, TPM1, TPRN, TRDN, TRIOBP, TRPS1, TRPV3, TRPV4, TSPEAR, TTC8, TTN, TUB, TULP1, TWIST1, TXNRD2, TYMP, TYR, UBR1, UFD1,
UNC119, USB1, USH1C, USH1G, USH2A, VCL, VHL, VIPAS39, VPS13B, VPS33B, WAS, WDR11, WFS1, WHRN, WIPF1, WNT10B, XPA, XPNPEP3, YAP1, ZBTB20, ZMYND10, ZNF469, ZNF513
